# Reticulate pigmentation of oral mucosa

Organism: Homo sapiens
Source: Human Phenotype Ontology gene annotations

A net-like pattern of increased pigmentation of the oral cavity.

Genes with this phenotype in their diseases (1):
- KRT14 (keratin 14): dermatopathia pigmentosa reticularis (OMIM:125595)

Identifier: HP:0012788
Synonyms: Mottled pigmentation of oral mucosa; Reticulate pigmentation of oral mucous membrane
Parent terms: is a Abnormal pigmentation of the oral mucosa
